Relations of Homo sapiens DOCK7 in curated interaction databases, through Pathway Commons

DOCK7 interacts with ACTB (IntAct/BioGRID) [PMID 26496610]; ACTC1 (BioGRID) [PMID 30890647]; AKT3 (IntAct/BioGRID) [PMID 30833792]; ANK3 (BioGRID) [PMID 34079125]; ANKRD28 (IntAct) [PMID 29467281]; ANXA7 (IntAct/BioGRID) [PMID 21900206]; AP3B1 (BioGRID) [PMID 35831314]; API5 (IntAct/BioGRID) [PMID 32203420]; APP (IntAct) [PMID 30664241]; ARF6 (BioGRID) [PMID 34079125]; ARHGAP30 (IntAct/BioGRID) [PMID 32203420]; ARHGEF1 (BioGRID) [PMID 35831314]; ARHGEF2 (BioGRID) [PMID 35831314]; ARL4C (BioGRID) [PMID 35844135]; ARPC3 (IntAct/BioGRID) [PMID 26186194, 28514442, 33961781]; ATP5F1A (BioGRID) [PMID 35831314]; AURKA (BioGRID) [PMID 32989298]; AURKB (BioGRID) [PMID 23443559]; AVIL (IntAct/BioGRID) [PMID 28514442, 33961781]; BAG2 (BioGRID) [PMID 33961781]; BAG5 (BioGRID) [PMID 32850835]; BAIAP2 (HPRD) [PMID 14676191]; BAP1 (BioGRID) [PMID 35446349]; BASP1 (BioGRID) [PMID 35831314]; BCL2L1 (IntAct/BioGRID) [PMID 21900206].
DOCK7 interacts with BCL2L14 (IntAct/BioGRID) [PMID 30833792]; BMI1 (IntAct/BioGRID) [PMID 34316702]; C11orf52 (BioGRID) [PMID 34079125]; CALM1 (BioGRID) [PMID 33961781, 35271311]; CALM2 (BioGRID) [PMID 33961781, 35271311]; CALM3 (BioGRID) [PMID 33961781, 35271311]; CAMK2D (IntAct) [PMID 29426014]; CAPN10 (BioGRID) [PMID 33961781]; CAPN12 (BioGRID) [PMID 33961781]; CAPN2 (BioGRID) [PMID 33961781]; CAPZA1 (BioGRID) [PMID 35831314]; CAPZA2 (IntAct/BioGRID) [PMID 26496610]; CAPZB (BioGRID) [PMID 35271311, 35831314]; CBY1 (IntAct/BioGRID) [PMID 27173435]; CCDC8 (BioGRID) [PMID 24711643]; CCNB1 (BioGRID) [PMID 33961781]; CCNF (BioGRID) [PMID 36114006]; CCT8L2 (BioGRID) [PMID 33961781]; CD274 (BioGRID) [PMID 36376293]; CDC42 (BioGRID/HPRD) [PMID 12432077, 14676191, 18426980, 31871319]; CDK2 (IntAct/BioGRID) [PMID 26496610]; CDKN1A (IntAct/BioGRID) [PMID 21900206, 23443559]; CEP250 (BioGRID) [PMID 23443559]; CFTR (IntAct) [PMID 29924966, 31324722, 36012204]; CIAO2A (BioGRID) [PMID 33961781].
DOCK7 interacts with CIB2 (BioGRID) [PMID 33961781]; CKB (IntAct/BioGRID) [PMID 32203420]; CLTC (BioGRID) [PMID 35831314]; COPS2 (BioGRID) [PMID 35831314]; COPS3 (BioGRID) [PMID 35831314]; COPS4 (BioGRID) [PMID 35831314]; COPS5 (IntAct/BioGRID) [PMID 18850735, 35831314]; COPS6 (BioGRID) [PMID 35831314]; COPS7A (BioGRID) [PMID 35831314]; COPS7B (BioGRID) [PMID 35831314]; COPS8 (BioGRID) [PMID 35831314]; CRLF3 (IntAct/BioGRID) [PMID 24255178]; CSAG1 (IntAct) [PMID 32761762]; CSAG2 (IntAct) [PMID 32761762]; CSAG3 (IntAct) [PMID 32761762]; CSNK2A2 (BioGRID) [PMID 35271311]; CTBP1 (IntAct) [PMID 31041561]; CUL3 (BioGRID) [PMID 35563538]; CUL4A (BioGRID) [PMID 32235678]; CYFIP1 (HPRD) [PMID 14676191]; CYFIP2 (HPRD) [PMID 14676191]; D2HGDH (BioGRID) [PMID 33961781]; DAPK1 (IntAct/BioGRID) [PMID 32707033]; DCAF1 (BioGRID) [PMID 35831314]; DCAF4 (BioGRID) [PMID 30945288].
DOCK7 interacts with DCAF7 (IntAct/BioGRID) [PMID 27173435]; DISC1 (IntAct) [PMID 31413325]; DNM2 (BioGRID) [PMID 35831314]; DOCK6 (IntAct/BioGRID) [PMID 24255178, 29467281, 35271311]; DOCK8 (IntAct/BioGRID) [PMID 24255178, 28514442, 29467281, 32203420, 33961781, 35271311]; DUSP13A (BioGRID) [PMID 27432908]; DUSP13B (BioGRID) [PMID 27432908]; DUSP26 (BioGRID) [PMID 27432908]; DYNLL1 (BioGRID) [PMID 35831314]; DYRK1A (BioGRID) [PMID 30979931]; EEF1AKMT3 (BioGRID) [PMID 33961781]; EGLN3 (IntAct/BioGRID) [PMID 26972000]; EP300 (BioGRID) [PMID 33742100]; EPB41L2 (BioGRID) [PMID 35831314]; ERBB2 (BioGRID) [PMID 18426980]; ERBB3 (BioGRID) [PMID 18426980]; ERLEC1 (BioGRID) [PMID 33961781]; ESR2 (BioGRID) [PMID 29509190]; EZR (IntAct/BioGRID) [PMID 29568061]; FBXW11 (BioGRID) [PMID 25515538]; FBXW7 (BioGRID) [PMID 33658012]; FGD5 (BioGRID) [PMID 33762435]; FKBP15 (BioGRID) [PMID 35831314]; GPS1 (BioGRID) [PMID 35831314]; GRB2 (BioGRID) [PMID 35831314].
DOCK7 interacts with GRB7 (IntAct/BioGRID) [PMID 21900206]; GSK3A (BioGRID) [PMID 36779422]; GSK3B (BioGRID) [PMID 36779422]; GTF2A1 (BioGRID) [PMID 17643375]; HDAC1 (BioGRID) [PMID 34709266]; HDAC6 (BioGRID) [PMID 35676659]; HDLBP (BioGRID) [PMID 36244648]; HIF1AN (BioGRID) [PMID 26972000]; HSP90AB1 (BioGRID) [PMID 35831314]; HSPA1L (BioGRID) [PMID 35831314]; HSPA5 (BioGRID) [PMID 35831314]; HSPA6 (BioGRID) [PMID 35831314]; HTRA2 (IntAct/BioGRID) [PMID 31617661]; IFI16 (BioGRID) [PMID 25693804]; IKBKG (BioGRID) [PMID 30254148]; IMMP1L (IntAct/BioGRID) [PMID 31617661]; IMMP2L (IntAct/BioGRID) [PMID 31617661]; IRF3 (IntAct/BioGRID) [PMID 28514442]; ISM2 (BioGRID) [PMID 33961781]; KCNK3 (IntAct) [PMID 36012204]; KCTD20 (HPRD) [PMID 14676191]; KDM1A (BioGRID) [PMID 34709266]; KIF14 (BioGRID) [PMID 31586073]; KIF23 (BioGRID) [PMID 31586073]; KLHDC9 (IntAct/BioGRID) [PMID 28514442].
DOCK7 interacts with KRAS (BioGRID) [PMID 34079125]; KRT8 (BioGRID) [PMID 34079125]; LDHB (BioGRID) [PMID 32203420]; LGALS7 (IntAct/BioGRID) [PMID 28514442]; LGALS7B (IntAct/BioGRID) [PMID 28514442]; LGR4 (BioGRID) [PMID 24639526]; LPCAT1 (BioGRID) [PMID 26186194]; LRCH1 (IntAct/BioGRID) [PMID 24255178, 29467281, 32203420, 33961781, 35271311]; LRCH2 (IntAct/BioGRID) [PMID 24255178, 32203420, 35271311]; LRCH3 (IntAct/BioGRID) [PMID 24255178, 28514442, 29467281, 32203420, 33961781, 35271311]; LRCH4 (IntAct/BioGRID) [PMID 24255178, 29467281, 32203420]; LRRC31 (BioGRID) [PMID 33005030]; LRRK2 (IntAct) [PMID 31046837]; LYN (BioGRID) [PMID 34079125]; MALL (BioGRID) [PMID 33961781]; MAP1LC3A (IntAct) [PMID 20562859]; MAP2K2 (BioGRID) [PMID 33961781]; MARK4 (IntAct/BioGRID) [PMID 14676191]; MED23 (IntAct/BioGRID) [PMID 25281560]; MIF (BioGRID) [PMID 35271311]; MKI67 (IntAct/BioGRID) [PMID 26949251]; MLH1 (BioGRID) [PMID 17148452]; MOB1A (IntAct/BioGRID) [PMID 24255178, 37536630]; MOB1B (IntAct/BioGRID) [PMID 24255178, 28514442, 33961781, 37536630]; MOB3B (BioGRID) [PMID 37536630].
DOCK7 interacts with MOB3C (BioGRID) [PMID 37536630]; MOV10 (BioGRID) [PMID 22658674]; MTCL1 (HPRD) [PMID 14676191]; MTMR7 (BioGRID) [PMID 27432908]; MYBBP1A (HPRD) [PMID 14676191]; MYC (IntAct/BioGRID) [PMID 21150319, 35013218]; MYH9 (IntAct/BioGRID) [PMID 26496610, 35831314]; MYO19 (IntAct/BioGRID) [PMID 26496610]; MYO1C (IntAct/BioGRID) [PMID 26496610]; MYO6 (IntAct/BioGRID) [PMID 26950368, 27018747, 29467281, 35271311]; NBEAL2 (IntAct) [PMID 29187380]; NCKIPSD (BioGRID) [PMID 35831314]; NEDD4 (BioGRID) [PMID 35831314]; NOD2 (BioGRID) [PMID 27812135]; NRAS (BioGRID) [PMID 30639242]; NSD3 (IntAct/BioGRID) [PMID 23455924]; NTRK1 (BioGRID) [PMID 25921289]; NUP155 (BioGRID) [PMID 34079125]; NUPR1 (BioGRID) [PMID 32780723]; NXF1 (BioGRID) [PMID 22658674]; PAN2 (BioGRID) [PMID 23398456]; PARP1 (BioGRID) [PMID 35013556]; PDIA4 (IntAct/BioGRID) [PMID 32203420]; PFN1 (BioGRID) [PMID 34079125]; PHF21A (BioGRID) [PMID 34709266].
DOCK7 interacts with PIH1D1 (IntAct/BioGRID) [PMID 26186194, 28514442, 33961781]; PIK3CA (IntAct) [PMID 34591642]; PLCG1 (BioGRID) [PMID 35831314]; PLEKHA1 (BioGRID) [PMID 35271311]; PLK4 (BioGRID) [PMID 24613305]; PNMA1 (HPRD) [PMID 14676191]; PNMA2 (HPRD) [PMID 14676191]; PPP1R18 (BioGRID) [PMID 26186194]; PPP2CB (IntAct/BioGRID/HPRD) [PMID 14676191, 21900206]; PPP2R1A (HPRD) [PMID 14676191]; PPT1 (BioGRID) [PMID 26217791]; PRKCI (HPRD) [PMID 14676191]; PRKCSH (IntAct/BioGRID) [PMID 32203420]; PRKN (BioGRID) [PMID 35256949, 35509820]; PRNP (BioGRID) [PMID 21301993]; PRPSAP2 (IntAct/BioGRID) [PMID 28514442]; PSME1 (BioGRID) [PMID 33961781]; PTGER3 (IntAct/BioGRID) [PMID 26186194, 28514442, 33961781]; PTP4A3 (BioGRID) [PMID 33961781]; PUDP (BioGRID) [PMID 33961781]; RAB35 (BioGRID) [PMID 34079125]; RAC1 (BioGRID) [PMID 18426980, 31871319]; RAF1 (BioGRID) [PMID 36244648]; RAMP3 (HPRD) [PMID 14676191]; RASSF10 (IntAct/BioGRID) [PMID 24366813].
DOCK7 interacts with RBBP7 (IntAct/BioGRID) [PMID 32203420]; RBX1 (BioGRID) [PMID 33961781]; RCOR1 (BioGRID) [PMID 34709266]; RHOA (HPRD) [PMID 12432077]; RHOB (BioGRID) [PMID 34079125]; RHOD (BioGRID) [PMID 31871319]; RHOF (BioGRID) [PMID 31871319]; RNF4 (BioGRID) [PMID 29180619]; RNF41 (HPRD) [PMID 14676191]; RPP14 (IntAct/BioGRID) [PMID 21900206]; RTN3 (BioGRID) [PMID 35271311]; RTN4 (BioGRID) [PMID 35271311]; S100P (BioGRID) [PMID 33961781]; SEC16A (IntAct) [PMID 29187380]; SFN (IntAct/BioGRID) [PMID 36931259]; SIRT7 (BioGRID) [PMID 22586326]; SKAP1 (BioGRID) [PMID 26186194]; SLITRK2 (BioGRID) [PMID 33961781]; SMARCA4 (HPRD) [PMID 14676191]; SMN1 (IntAct/BioGRID) [PMID 21900206]; SMN2 (IntAct/BioGRID) [PMID 21900206]; SNCA (IntAct/BioGRID) [PMID 21900206]; SOHLH1 (BioGRID) [PMID 33961781]; SOSTDC1 (BioGRID) [PMID 32801337]; SOX2 (BioGRID) [PMID 21532573, 34732716].
DOCK7 interacts with STAU1 (BioGRID) [PMID 23125841, 30948266, 36232890]; SULT1C4 (BioGRID) [PMID 33961781]; TGM5 (IntAct/BioGRID) [PMID 28514442]; TIPARP (BioGRID) [PMID 35439318]; TK1 (IntAct/BioGRID) [PMID 21900206]; TMOD3 (IntAct/BioGRID) [PMID 28514442, 33961781]; TNIP2 (BioGRID) [PMID 27609421]; TP53 (BioGRID) [PMID 23443559]; TRIM37 (BioGRID) [PMID 33194618]; TRIM55 (IntAct/BioGRID) [PMID 31391242]; TRIM63 (IntAct/BioGRID) [PMID 31391242]; TRIM67 (BioGRID) [PMID 36215168]; TSC1 (BioGRID/HPRD) [PMID 15963462]; TSC2 (HPRD) [PMID 15963462]; TUBGCP3 (BioGRID) [PMID 23443559]; UBA1 (IntAct/BioGRID) [PMID 32203420]; UBE2A (BioGRID) [PMID 28031328]; UBXN6 (BioGRID) [PMID 33961781]; UFL1 (BioGRID) [PMID 32807901]; USP14 (BioGRID) [PMID 30425250]; USP19 (IntAct/BioGRID) [PMID 19615732]; USP7 (IntAct/BioGRID/HPRD) [PMID 14676191, 19615732]; USP9X (HPRD) [PMID 14676191]; VAC14 (IntAct) [PMID 29187380]; VCP (BioGRID) [PMID 23383273].
DOCK7 interacts with VIRMA (BioGRID) [PMID 29507755]; WASHC2A (BioGRID) [PMID 35831314]; WASHC4 (BioGRID) [PMID 35831314]; WASHC5 (BioGRID) [PMID 35831314]; WDR6 (BioGRID) [PMID 35831314]; WWOX (BioGRID) [PMID 24550385]; XPO1 (BioGRID) [PMID 26673895]; YWHAB (IntAct/BioGRID) [PMID 35271311, 36931259]; YWHAE (IntAct/BioGRID) [PMID 35271311, 36931259]; YWHAG (IntAct/BioGRID/HPRD) [PMID 15324660, 35271311, 36931259]; YWHAH (IntAct/BioGRID/HPRD) [PMID 14676191, 28514442, 33961781, 36931259]; YWHAQ (IntAct/BioGRID) [PMID 36931259]; YWHAZ (IntAct/BioGRID/HPRD) [PMID 14676191, 35271311, 36931259]; ZNF785 (IntAct/BioGRID) [PMID 28514442]; ZRANB1 (BioGRID) [PMID 35944360].
DOCK7 is in a complex with AP3B1 (CORUM) [PMID 23676666]; ARHGEF1 (CORUM) [PMID 23676666]; ARHGEF2 (CORUM) [PMID 23676666]; CAPZA1 (CORUM) [PMID 23676666]; CAPZB (CORUM) [PMID 23676666]; CLTC (CORUM) [PMID 23676666]; DNM2 (CORUM) [PMID 23676666]; FKBP15 (CORUM) [PMID 23676666]; LRCH3 (IntAct) [PMID 14681455, 29467281]; MYO6 (IntAct) [PMID 14681455, 29467281]; NEDD4 (CORUM) [PMID 23676666]; PI4K2A (CORUM) [PMID 23676666]; WASHC2A (CORUM) [PMID 23676666]; WASHC4 (CORUM) [PMID 23676666]; WASHC5 (CORUM) [PMID 23676666].